Organism: Homo sapiens
Source: Probes & Drugs

Targets (5):
- AMPC: biochemical pActivity 6.15
- LMNA (lamin A/C): biochemical pActivity 8.1
- PKM (pyruvate kinase M1/2): biochemical pActivity 4.4
- RAB9A (RAB9A, member RAS oncogene family): biochemical pActivity 5.5
- RORC (RAR related orphan receptor C): biochemical pActivity 5.4

Compound: WAY-271278
